Organism: Homo sapiens
Source: Rat Genome Database disease ontology annotations
Evidence codes: IAGP association of genotype and phenotype

Genes annotated directly (1):
- TMEM231 (transmembrane protein 231): IAGP from ClinVar PMID:25741868

Disease: orofaciodigital syndrome III
An orofaciodigital syndrome that is characterized by dysmorphic facies and severe intellectual deficits, and has material basis in autosomal recessive inheritance.
Identifier: DOID:0060373
Synonyms: brachydactyly of the hands and feet with duplication of the first toes; brachydactyly with major proximal phalangeal shortening; OFDS III; oral-facial-digital syndrome 3; oral-facial-digital syndrome, type III; orofaciodigital syndrome 3
Parent terms: is a autosomal recessive disease; is a orofaciodigital syndrome
